# Positive regulators of fgfr signaling pathway (FGFR-P)

Organism: Drosophila melanogaster
Source: FlyBase signaling pathways

Members (7):
- trol (terribly reduced optic lobes)
- dally (division abnormally delayed)
- sxc (super sex combs)
- dlp (dally-like)
- rau (rau)
- nst (nesthocker)
- Src64B (Src oncogene at 64B)

Identifier: FBgg0000970
Parent terms: subgroup of Fgfr signaling pathway (FGFR)
